Disease: extrinsic allergic alveolitis
Species: Rattus norvegicus
Database: Alliance of Genome Resources disease annotations
Description: An interstitial lung disease involving inflammation of alveoli and smallest airways (bronchioles) of the lung caused by an allergic reaction to inhaled organic dusts containing microorganisms or proteins, and chemicals. Symptoms include chills, cough, fever, malaise, shortness of breath, loss of appetite and weight loss.
Identifier: DOID:841
Synonyms: extrinsic allergic alveolitides; hypersensitivity pneumonitides; hypersensitivity pneumonitis
Parent terms: is a respiratory allergy; is a interstitial lung disease
Child terms with annotated genes: bird fancier's lung (1); farmer's lung (1)
Evidence codes: IEA electronic annotation; IMP mutant phenotype

Associated genes (17):
- Tnfrsf1b (TNF receptor superfamily member 1B): marker via orthology, IEA based on TNFRSF1B (Hsa)
- Vegfa (vascular endothelial growth factor A): marker via orthology, IEA based on VEGFA (Hsa)
- Il1b (interleukin 1 beta): implicated, IMP PMID:1519663 | marker via orthology, IEA based on IL1B (Hsa)
- Cxcl9 (C-X-C motif chemokine ligand 9): marker via orthology, IEA based on CXCL9 (Hsa)
- Tnc (tenascin C): marker via orthology, IEA based on TNC (Hsa)
- Il13 (interleukin 13): implicated, IMP PMID:9916735
- Cxcr3 (C-X-C motif chemokine receptor 3): marker via orthology, IEA based on CXCR3 (Hsa)
- Sftpa1 (surfactant protein A1): marker via orthology, IEA based on SFTPA1 (Hsa)
- Ace (angiotensin I converting enzyme): marker via orthology, IEA based on ACE (Hsa)
- Cyp2e1 (cytochrome P450, family 2, subfamily e, polypeptide 1): marker via orthology, IEA based on CYP2E1 (Hsa)
- Cxcl10 (C-X-C motif chemokine ligand 10): marker via orthology, IEA based on CXCL10 (Hsa)
- Nos2 (nitric oxide synthase 2): marker via orthology, IEA based on NOS2 (Hsa)
- Tnfrsf1a (TNF receptor superfamily member 1A): marker via orthology, IEA based on TNFRSF1A (Hsa)
- Ccl5 (C-C motif chemokine ligand 5): marker via orthology, IEA based on CCL5 (Hsa)
- Tap1 (transporter 1, ATP binding cassette subfamily B member): implicated via orthology, IEA based on TAP1 (Hsa)
- Tnf (tumor necrosis factor): implicated via orthology, IEA based on TNF (Hsa)
- Ccr3 (C-C motif chemokine receptor 3): marker via orthology, IEA based on CCR3 (Hsa)

Further genes annotated to more specific terms (1):
Muc1
